Disease: Puberty, Precocious
Species: Homo sapiens
Database: Comparative Toxicogenomics Database
Identifier: MESH:D011629

Marker or mechanism genes (7):
- LHB (luteinizing hormone subunit beta): PMID 18345393
- IGF1 (insulin like growth factor 1): PMID 21402727
- GNAS (GNAS complex locus): PMID 1594625, 1944469
- PTGS2 (prostaglandin-endoperoxide synthase 2): PMID 21402727
- KISS1R (KISS1 receptor): OMIM 176400
- MKRN3 (makorin ring finger protein 3): PMID 23738509
- GNRH1 (gonadotropin releasing hormone 1): PMID 18345393
